14-3-3 protein binding
Xenopus laevis, Gene Ontology annotations

Binding to a 14-3-3 protein. A 14-3-3 protein is any of a large family of approximately 30kDa acidic proteins which exist primarily as homo- and heterodimers within all eukaryotic cells, and have been implicated in the modulation of distinct biological processes by binding to specific phosphorylated sites on diverse target proteins, thereby forcing conformational changes or influencing interactions between their targets and other molecules. Each 14-3-3 protein sequence can be roughly divided into three sections: a divergent amino terminus, the conserved core region and a divergent carboxy-terminus. The conserved middle core region of the 14-3-3s encodes an amphipathic groove that forms the main functional domain, a cradle for interacting with client proteins.

Identifier: GO:0071889
Parent terms: is a protein binding
Aspect: molecular function
Evidence codes: IEA electronic annotation

Genes annotated directly (2):
- tbc1d22a.L (TBC1 domain family member 22A L homeolog): enables, IEA
- tbc1d22b.S (TBC1 domain family member 22B S homeolog): enables, IEA
